Curated Gene Ontology annotations of one organism
Evidence codes: IDA direct assay; ISS sequence or structural similarity

C-C chemokine binding (molecular function, GO:0019957)
- A0A023FBW7 (Evasin P546): enables, IDA PMID:28655871
- A0A023FFB5 (Evasin P983): enables, IDA PMID:28655871
- A0A023FDY8 (Evasin P974): enables, IDA PMID:28655871
- A0A023FFD0 (Evasin P991): enables, IDA PMID:28655871

C-X-C chemokine binding (molecular function, GO:0019958)
- A0A023FBW4 (Evasin P1142): enables, IDA PMID:31167786
- A0A023FF81 (Evasin P1126): enables, IDA PMID:31167786

negative regulation of chemokine activity (biological process, GO:1900137)
- A0A023FFD0: involved in, IDA PMID:28655871

skeletal muscle satellite cell migration (biological process, GO:1902766)
- A0A023FI02 (Putative ras protein family member ac): involved in, ISS

wound healing, spreading of cells (biological process, GO:0044319)
- A0A023FI02: involved in, ISS

Organism: Amblyomma cajennense
